# Pan-macrophage, Bronchus

Organism: Homo sapiens
Source: CellMarker 2.0
Tissue: Bronchus
Condition: normal

Marker genes (1):
- CD68 (CD68 molecule): experiment (PMID 31015447)

Papers: Molecular subtyping reveals immune alterations associated with progression of bronchial premalignant lesions. Nature communications 2019 (PMID 31015447)
